otic hypertelorism
Mus musculus, Mouse Genome Informatics, Mammalian Phenotype annotations of single-gene genotypes

greater than normal space between the outer ears

Identifier: MP:0000025
Synonyms: hypertelorism of ears; increased distance between the ears
Parent terms: is a abnormal ear position

Genes whose perturbation gives this phenotype (2):
- Crkl (Crk like proto-oncogene, adaptor protein): Crkl<tm1Imo>/Crkl<tm1Imo> PMID:11242111
- Tbx1 (T-box 1): Tbx1<tm1.1Dsr>/Tbx1<tm1.1Dsr> PMID:25209980
